Hematopoietic cells, Kidney
Homo sapiens, ScType database

Tissue: Kidney

Expressed markers (5):
- CORO1A (coronin 1A)
- HLA-DPA1 (major histocompatibility complex, class II, DP alpha 1)
- LST1 (leukocyte specific transcript 1)
- MNDA (myeloid cell nuclear differentiation antigen)
- SRGN (serglycin)
